floor plate formation
Danio rerio, FishEnrichr library Phenotype GeneRIF Predicted zscore

Set type: genes predicted for the term from their co-expression with genes already linked to it

Genes (96):
dvl2 gsc sema3d chd7 fzd7a vox hdac1 gspt1l wnt5b alcamb elavl1a cers2b abcc6a cdt1 metap2b gpc4 igf2bp1 has2 mych shhb lama1 tp53 vrtn smo hcfc1a
sall4 ezh2 ybx1 hes6 tbxta her7 foxa3 acvr1l akap12b id1 bms1 fgfr1a tdgf1 stm rasl11b smarcc1a fzd8a sae1 col9a1b etv4 esco2 wnt11 ncaph ruvbl2 ror2
ajuba ccn2a ihhb entpd5a lft1 mespbb arf1 her1 yap1 snu13b ctcf smarca4a sparc amotl2a rbmx mgp eve1 ttk cyp26a1 rad21a dkc1 sox11b nucleolin racgap1 foxi1
ccnd1 egf dld fzd7b gbx1 slc43a1a rarab apela cdc25b fgf3 ddx39ab rac1a ssrp1a snai1a fbl pou5f3 bmp2b net1 shha pard6gb etv5b
